Organism: Xenopus tropicalis
Source: Alliance of Genome Resources disease annotations
Evidence codes: IEA electronic annotation

Associated genes (1):
- lonp1 (lon peptidase 1, mitochondrial): implicated via orthology, IEA based on LONP1 (Hsa), Lon (Dme)

Disease: CODAS syndrome
A syndrome characterized by developmental delay, and cerebral, ocular, dental, auricular, and skeletal anomalies that has material basis in homozygous or compound heterozygous mutation in LONP1 on 19p13.3.
Identifier: DOID:0111274
Synonyms: cerebral, ocular, dental, auricular, and skeletal anomalies syndrome; cerebral, ocular, dental, auricular, and skeletal syndrome; cerebral, ocular, dental, auricular, skeletal anomalies syndrome; cerebro-oculo-dento-auriculo-skeletal syndrome; LONP1-RELATED CONDITION
Parent terms: is a autosomal recessive disease; is a syndrome; is a osteochondrodysplasia; is a Congenital Hip Dislocation; is a Growth Disorders; is a Eye Abnormalities; is a Craniofacial Abnormalities; is a Tooth Abnormalities
